eosinophilic chronic rhinosinusitis
Rattus norvegicus, Rat Genome Database disease ontology annotations

This disease is a type of chronic inflammation of the nasal passages and sinuses characterized by the presence of high levels of eosinophils, white blood cells that play a role in allergic reactions.

Identifier: DOID:9009382
Synonyms: ECRS
Parent terms: is a Chronic Rhinosinusitis
Evidence codes: ISO sequence orthology

Genes annotated directly (5):
- Crlf2 (cytokine receptor-like factor 2): ISO PMID:26095319
- Csta (cystatin A): ISO PMID:27779422
- Glcci1 (glucocorticoid induced 1): treatment, ISO PMID:30256538
- Spink5 (serine peptidase inhibitor, Kazal type 5): ISO PMID:27779422
- Tslp (thymic stromal lymphopoietin): ISO PMID:26095319
